Gene list: adh7
Species: Homo sapiens
Database: Harmonizome dataset GeneRIF Biological Term Annotations
Description: alcohol dehydrogenase 7 (class IV), mu or sigma polypeptide. This gene encodes class IV alcohol dehydrogenase 7 mu or sigma subunit, which is a member of the alcohol dehydrogenase family. Members of this family metabolize a wide variety of substrates, including ethanol, retinol, other aliphatic alcohols, hydroxysteroids, and lipid peroxidation products. The enzyme encoded by this gene is inefficient in ethanol oxidation, but is the most active as a retinol dehydrogenase; thus it may participate in the synthesis of retinoic acid, a hormone important for cellular differentiation. The expression of this gene is much more abundant in stomach than liver, thus differing from the other known gene family members. Alternative splicing results in multiple transcript variants. [provided by RefSeq, Oct 2009] (NCBI Entrez Gene Database, 131)
Set type: biological term
Association: gene-biological term associations from literature-supported statements describing functions of genes
Measurement: association by literature curation

Genes (3):
ADH1A, ADH1B, ADH7
